Organism: Homo sapiens
Source: Enrichr library UK Biobank GWAS v1
Set type: genes mapped to variants associated with a trait
Resource: https://www.ukbiobank.ac.uk/tag/gwas/

Genes (43):
IL38, KDELR2, MYOM3, LINC00923, CD163, PSMG2, PRDM1, PJA1, RNASE1, POM121L12, NCAM2, TMPRSS2, ASPRV1, KPNA7, WDR17, TJP2, GABRG1, BPIFC, SORCS1, CNTNAP5, POLA2, DYNLL2, CAMTA1, EXOC4, PCDH7,
RAB3GAP1, XYLT1, ARHGAP28, MRPS18A, CDC37, EYA2, LMCD1, SGIP1, C2, COXFA4, UNC5B, STMP1, SERPINA1, IRX4, HLA-A, GOLGA7, KERA, ACTR5

Gene list: North co-ordinate of home location at assessment 20075 raw
